# negative regulation of transforming growth factor beta receptor signaling pathway (GO:0030512)

Organism: Caenorhabditis elegans
Source: WormEnrichr library GO Biological Process AutoRIF Predicted zscore
Set type: genes predicted for the term from their co-expression with genes already linked to it

Genes (200):
aat-5, abts-3, ace-2, acy-1, aex-3, aexr-3, amt-3, arcp-1, atln-2, bam-2, bug-1, C26D10.6, C44H9.5, cab-1, camt-1, cca-1, cccp-1, cdka-1, ceh-18, cfi-1, ckr-2, clh-2, clip-1, cpna-5, daf-5,
dgk-1, dgk-3, dgk-5, DH11.5, dlk-1, dmsr-1, dmsr-8, dop-2, dop-5, dyc-1, dyn-1, eat-4, egl-10, egl-19, egl-2, egl-44, egl-8, exp-2, F07H5.4, F10E7.9, F21D12.3, F28C1.3, F28E10.1, F32B5.6, F32B5.7,
F37A8.5, F46G10.2, F54G2.1, fbxl-1, flp-18, frm-3, gap-1, gar-2, gbb-1, gfrl-1, glt-4, gpa-3, gpa-7, gpcp-1, grk-2, H10E21.5, hda-4, hif-1, hlh-11, hlh-30, ida-1, ilcr-1, inx-1, ist-1, jip-1,
jnk-1, jph-1, K02A6.3, K03A11.5, K05F1.6, kcc-2, kcnl-1, kin-1, kin-2, kin-29, kin-36, klp-4, klu-1, kpc-1, kvs-3, let-756, lev-10, lgc-39, lgc-50, lin-14, lin-59, lpr-2, M02E1.1, M03C11.1, marc-5,
mef-2, mfsd-6, mgl-2, mgl-3, mpz-1, mrp-1, nca-2, ncr-1, ncx-2, ncx-4, nep-11, nep-21, nep-26, nhr-1, nhr-120, nhr-157, nhr-19, nhr-40, nhr-88, nlg-1, nlp-14, nlp-8, nrsn-1, nrx-1, nssp-70,
olrn-1, pde-1, pde-3, pde-4, pdfr-1, pef-1, pitp-1, plc-1, ptl-1, ptp-1, ptp-3, qui-1, rbf-1, rgs-6, rpm-1, rpy-1, rskn-2, saeg-1, seb-3, sem-4, shl-1, sipa-1, slo-1, slo-2, sma-9,
snt-4, spv-1, syd-1, T01E8.1, T07F12.4, T12A7.2, T13H5.1, T23F2.2, tax-6, tmc-1, tom-1, tpa-1, tps-1, trk-1, trp-1, trp-2, tub-2, twk-2, twk-7, unc-1, unc-10, unc-103, unc-104, unc-13, unc-14,
unc-16, unc-18, unc-2, unc-31, unc-36, unc-41, unc-43, unc-49, unc-53, unc-64, unc-7, unc-73, unc-77, unc-79, unc-80, unc-9, unk-1, wdfy-3, xbx-5, Y105C5A.15, Y47A7.2, Y54G2A.26, Y64G10A.7, ZC581.9, zfh-2
